Nkx-2.5 complex
Sus scrofa, Gene Ontology annotations

A transcription factor complex formed by two or more subunits of Nkx-2.5. Nkx-2.5 is an evolutionary conserved transcription factor important for the specification and differentiation of cardiomyocytes during heart development. It is also required for spleen development. It binds DNA either as a monomer, or a homodimer, or a heterodimer complex to activate or inhibit expression of genes.

Identifier: GO:1990664
Parent terms: is a RNA polymerase II transcription regulator complex
Aspect: cellular component
Evidence codes: IEA electronic annotation

Genes annotated directly (1):
- NKX2-5 (NK2 homeobox 5): part of, IEA
